Organism: Homo sapiens
Source: ChEA3 tissue library, muscle
Content: genes co-expressed with the factor in samples of this tissue

Co-expressed genes (300):
CCNG2, TCEAL7, AGPAT5, CDH15, KBTBD11, KIF24, ARHGAP24, SLF2, CAPN6, NRXN2, PEG10, JAM3, C1QTNF2, OTOF, PLP1, NRK, CHODL, KRT40, COL6A6, ITM2A, KRT39, PRR32, MUSK, TACR3, FNDC1,
PRND, C1QTNF3, GFRA1, AK5, INS-IGF2, EMILIN3, ARHGAP36, STIM2, NNAT, AC240274.1, TPPP3, RCBTB2, ERBB3, SEPTIN4, OGN, PLAGL1, CLCN5, GAS1, AC009237.17, AC009238.7, TMEFF2, NET1, SOX8, LSP1, ATP2B1,
DBX1, GLCE, SMC6, EPS8, DNAJB4, CD109, IGSF1, DCAF12L2, UBTD2, OLFML2A, MYH3, IL17B, CNTNAP4, DSEL, MYH8, CDON, LDLRAD3, MAN2A1, PEG3, LSM3P3, ARMCX1, SQSTM1P1, ANTXR1, TCF12, GCG,
MYO16, DOCK9, PURB, SPRED1, DEPDC7, TMEM26, MICAL1, RTL10, MYL5, ENPP6, FMN1, PRKD1, FAM111A, TRMT5, NIN, KCNE5, ARHGEF28, PCDHB7, OLFML2B, RAB22A, IL20RA, PPM1F, PDGFC, CHRNA1, PAX7,
KIF13B, NBPF20, STK17B, CCN3, TCAF1, CAVIN2, GASK1B, OLFML3, C1GALT1, ANKRD28, CDK6, FAM3C, TSPAN12, SAMD5, HTRA1, FGFR4, GAS2L3, GNG2, KERA, WDR44, FYN, CCDC88A, LZTS1, TTLL7, NPTX2,
ADAM17, AC013264.1, THSD1, PCDHB18P, DRD5P1, MOB1A, ZNF849P, RASA1, FMNL3, CAV1, SP3, LRTM1, STARD13, ARB2A, IQGAP1, CALCR, TNMD, PCDHB12, VWA5A, LAMA2, PTGFR, GIT2, ARHGEF2, SP3P, PCDH9,
SARDH, VSTM4, RP11-196G11.1, RBPJ, MEGF10, SKP2, MEOX2, EVC, DUSP4, RP11-446H18.1, PAFAH2, ASAP2, PCGF3, CDK5R1, MPO, ASPN, CMTR2, FGF4, DR1, DAAM2, TNPO1, GABPA, CNOT6L, DBH, MYF5,
APBB2, RP11-70K10.2, KLF12, GPSM2, MIOS, GALNT7, ALDH1A1, HBG2, AGTR2, KCTD3, SLC15A2, ITGA10, SHISA6, ITPRIPL2, NCOA1, NRCAM, MAP3K5, CETP, EXOC5, KNL1, B3GALT2, RNF20, BIRC2, CD82, RB1,
SPATS2L, SYNCRIP, SAGE2P, DOCK10, UHMK1, DCHS2, CNN3, TLX2, CUZD1, IFITM10, WASHC4, ADAMTS5, CHST15, ZNF699, FOXN2, CCDC54, COL25A1, LRRC17, PON2, BRD3, PTPRG, KCNH1, GOPC, TGFBR2, EMB,
EPB41L2, IGF2, CD34, FAM3C2P, VPREB1, PLCE1, IL21R, UHRF1, DCAF12L1, MIS18BP1, SMAD5, YES1, CCDC15, RP11-564D11.3, RUNX2, PDCD4, HHAT, EVC2, ZNF354C, PGF, HIF3A, KIF15, PLEKHA6, TMEM169, TWIST1,
CH17-140K24.5, ADARB1, TM9SF3, KCNMB2, HEYL, TCF4, CDK15, TGFBI, SRGAP2, RP11-775A1.2, PRG3, BAG5, TMEM123, RP11-641D5.1, PROKR1, VGLL3, SOSTDC1, DPYSL5, RP13-461N9.2, BCLAF1, SRBD1, SHISA2, RASA3, IFT122, ITGBL1,
DLL1, DIPK1C, RECQL, ATOH8, PPP4R3B, DUSP10, HBG1, TBC1D16, HOXD8, TRAK2, TTYH2, MYBL1, DTX4, IMPACT, NTNG1, MYOD1, EIF3E, PCDHB8, FGFRL1, HP1BP3, TRAM1L1, RGMB, ABHD2, EEF1A1P6, ZNF572

Transcription factor: EBF3 (EBF transcription factor 3)
